# CONGO RED

Organism: Homo sapiens
Source: Probes & Drugs

Targets (8):
- APP (amyloid beta precursor protein): biochemical pActivity 5.89
- AMPC: biochemical pActivity 5.66
- ENPP2 (ectonucleotide pyrophosphatase/phosphodiesterase 2): cellular pActivity 5.8
- DHFR (dihydrofolate reductase): biochemical pActivity 6.4
- GLB1 (galactosidase beta 1): biochemical pActivity 4.0
- PHLPP2 (PH domain and leucine rich repeat protein phosphatase 2): biochemical pActivity 4.48
- CTRC (chymotrypsin C): biochemical pActivity 4.4
- CHAT (choline O-acetyltransferase): biochemical pActivity 7.0
